Structure: interommatidial precursor cell
Species: Drosophila melanogaster
Database: Alliance of Genome Resources curated wild-type expression
Description: Precursor of the interommatidial cells (secondary and tertiary pigment cells). From approximately 27 hours after puparium formation (APF), 25% of these cells undergo programmed cell death and the rest differentiate. This produces a structured hexagonal lattice of six secondary pigment cells and three tertiary pigment cells surrounding each ommatidium. This lattice also incorporates three interommatidial bristles and is mature by 48 hours APF.
Identifier: FBbt:00007369
Synonyms: inter-ommatidial precursor cell; IPC
Parent terms: is a somatic precursor cell

Genes expressed here (5):
- ec (echinus): (pupal stage, in situ reporter) PMID:17612403; (pupal stage, RNA in situ) PMID:17612403
- mir-ban (bantam): (third instar larval stage, in situ reporter) PMID:19100727
- mri (mrityu): (pupal stage P7, RNA in situ) PMID:17486548
- rst (roughest): (pupal stage P6, immunohistochemistry) PMID:16380111
- X11L (X11L): (pupal stage P6, immunohistochemistry) PMID:16380111
